Phenotype: Central Y-shaped metacarpal
Species: Homo sapiens
Database: Human Phenotype Ontology gene annotations
Description: A central Y-shaped metacarpal is the result of a partial fusion of two central metacarpals (i.e., metacarpals 2-4) of the hand, with the two arms of the Y pointing in the distal direction. Central Y-shaped metacarpals may be seen as a result of a central polydactyly with partial fusion of the duplicated metacarpal.
Identifier: HP:0006145
Synonyms: Y-shaped central long bones of hand
Parent terms: is a Y-shaped metacarpals

Genes with this phenotype in their diseases (11):
- CPLANE1 (ciliogenesis and planar polarity effector complex subunit 1): orofaciodigital syndrome type 6 (OMIM:277170); Orofaciodigital syndrome type 6 (ORPHA:2754, occasional)
- FAM149B1 (family with sequence similarity 149 member B1): Orofaciodigital syndrome type 6 (ORPHA:2754, occasional)
- INTU (inturned planar cell polarity protein): orofaciodigital syndrome 17 (OMIM:617926, 1/1)
- KIAA0753 (KIAA0753): Orofaciodigital syndrome type 6 (ORPHA:2754, occasional)
- KIF7 (kinesin family member 7): Orofaciodigital syndrome type 6 (ORPHA:2754, occasional)
- OFD1 (OFD1 centriole and centriolar satellite protein): Orofaciodigital syndrome type 6 (ORPHA:2754, occasional)
- PDE6D (phosphodiesterase 6D): Orofaciodigital syndrome type 6 (ORPHA:2754, occasional)
- TCTN3 (tectonic family member 3): Orofaciodigital syndrome type 6 (ORPHA:2754, occasional)
- TMEM216 (transmembrane protein 216): Orofaciodigital syndrome type 6 (ORPHA:2754, occasional)
- TMEM231 (transmembrane protein 231): Orofaciodigital syndrome type 6 (ORPHA:2754, occasional)
- TOPORS (TOP1 binding arginine/serine rich protein, E3 ubiquitin ligase): Orofaciodigital syndrome type 6 (ORPHA:2754, occasional)
